Transcription factor: ZNF404 (zinc finger protein 404)
Species: Homo sapiens
Database: ChEA3 tissue library, other lower GI
Content: genes co-expressed with the factor in samples of this tissue

Co-expressed genes (300):
ERLEC1P1 ANKRD18EP TLCD4-RWDD3 KLRA1P ZNF137P IFT70A RP11-814E24.3 NBEAP3 WDR89 RP11-160C18.2 DPY19L4 B4GALT6 ZNF702P UBE2Q2 SPIN4 CTD-2104P17.1 MOSMO ZDHHC20 YAP1 ZNF256 TEX21P API5 CTB-16J4.1 C5orf34 BMS1P10
C21orf91 C2orf69 SNX16 ROCK1 TMEM167A CTD-2062F14.2 ADO RAB18 OBI1 RAB11FIP2 ZNF816-ZNF321P RP11-204M4.2 LL22NC03-80A10.6 RP5-1173I20.1 IFT70B AASDHPPT ZNF816 ROCK1P1 SAP30 PGGT1B DENND6A TAF1A ZRANB2 GRPEL2 CUL5
LDHAL6FP CBLL1 ZNF883 RAB40A ZNF23 DONSON MIS12 OR2C3 CPEB2 CTD-2561J22.2 RP11-606M12.1 HNRNPU FAM149B1 RP11-611L7.2 CTD-2623N2.3 CCSAP ZNF322 FAM220A NDUFAF4P3 RPS6KB1 GNPNAT1 PIP4P2 ADSS2 OSGEPL1 ERI2
SEC22B AC008914.1 CREB1 ZNF887P SLC6A17 RP11-255H23.5 ZNF761 RP11-478C6.6 RP11-335G20.7 RP11-724O16.1 RP11-488L18.4 RNF2 RP11-562I5.1 TIAL1 KLHL42 GOLM2 HNRNPA1P16 DCD LRRC37A6P ZNF569 BRMS1L TRIM60P18 VDAC1P8 ARMCX3 RP3-468K18.6
OSTCP1 RP11-242D8.2 TARDBP TAB3 ZBED5 RP11-258C19.4 TMEM128 RANP4 ALG1L2 JKAMP PLEKHA2 RP11-458F8.1 SMIM17 RP13-210D15.8 IMPA1 ZNF726 BNIP3P17 GABPA TMF1 NANP TMEM263 CHRFAM7A DUXAP8 RFESD RP11-517P14.7
CATSPERE PCNP BBS10 FOXD4L5 ZNF845 AC069282.6 RP11-397J20.1 RP11-562I5.2 ZNF140 RAB28P5 MIER3 SMURF2 HDX HDHD2 DPY19L2P4 RAP2C VN1R83P ZNF180 HYCC2 JRKL MSTN RP11-110I1.5 ZNF833P DDIT4L PDE6C
UBE2FP3 RAD23B PLGLB1 GOLGA8J SPATA2P1 NOXRED1 ZNF670 ZNF718 VN1R81P TM4SF18 RAD17 FAM153A RP11-295H24.3 ZFP2 FGF8 MOB1A RP1-7G5.5 RP11-496H1.1 TTC14 RMDN2 OCIAD1 ZNF197 OR8B5P CTD-2542C24.14 UTS2B
DYNC1LI2 SUZ12 RP11-326C3.16 RP11-574M7.1 ZNF732 NXT2 GOLGA8CP MARK1 KLRC4-KLRK1 ZNF17 BMS1P16 OOSP1P2 FAM76B HNRNPH1 RP11-390G14.1 CBR4 L3HYPDH ZNF729 CYP2G1P ALG10 GTF2A1 ZNF117 CSNK1A1P1 SLC25A36 RRN3P1
PFN1P2 ZNF812P TMEM260 AC008746.5 AC087350.1 SPCS3 RNF14 YWHAZP4 MRPS31P4 LRRC39 ZNF878 RP11-379B18.1 BMS1P22 CNTNAP3P1 ABC14-864958H18.2 ZNF596 PABPC5 MFAP3 DCAF17 CALM2P2 ARL13A ZNF28 NSUN3 VPS26A MAP4K5
CGGBP1 LNX1 ORC3 ERCC8 ZBTB6 MBLAC2 RCAN3 RP11-266L9.3 RP11-686D22.3 RP11-210N13.1 MT-ATP8 RAB6C-AS1 EFCAB7 RP11-266K4.1 RP11-1365D11.1 MTND5P28 CTA-246H3.11 ZNF107 SLC22A16 ZFP90 CTD-2083E4.5 PDC SPPL2A C3orf38 NDUFV2P1
NHS DNAJB14 BMI1 FAM199X ZNF572 MTATP6P26 C18orf54 CTD-2331H12.5 MSANTD3-TMEFF1 RP11-454L9.2 ZNF614 RP11-797H7.1 ZNF30 ETAA1 CTC-471F3.5 ERI1 RP3-382I10.7 ZNF763 ALG10B RUMY4 RP4-800G7.3 PAXBP1 ACTR2 GASK1B IMPG1
ELOCP19 ZNF354C CBFB TAS2R20 RP11-30L15.4 RBBP4 POLR2KP1 RRN3 CTAGE7P SFPQ AC097374.2 RPRD1A ZNF770 POT1 RP11-632K20.2 RSL24D1P11 RP11-159D12.5 RP11-585F1.6 HLTF RP11-167N4.4 THUMPD3 TMEM123 GPR135 RP11-678L1.1 AACSP1
